Organism: Caenorhabditis elegans
Source: Alliance of Genome Resources disease annotations
Evidence codes: IEA electronic annotation

Associated genes (1):
- nap-1 (Nucleosome assembly protein 1-like 1): marker via orthology, IEA based on NAP1L1 (Hsa)

Disease: appendiceal neoplasm
Tumors or cancer of the APPENDIX.
Identifier: DOID:11240
Synonyms: appendiceal neoplasms; appendix neoplasm; neoplasm of appendix
Parent terms: is a intestinal benign neoplasm; is a Cecal Neoplasms
